Organism: Homo sapiens
Source: Harmonizome dataset MotifMap Predicted Transcription Factor Targets
Set type: transcription factor
Association: target gene-transcription factor associations predicted using known transcription factor binding site motifs
Measurement: association by computational motif search

Genes (21):
- AKAP4 (A-kinase anchoring protein 4)
- APOM (apolipoprotein M)
- BTRC (beta-transducin repeat containing E3 ubiquitin protein ligase)
- EIF4G1 (eukaryotic translation initiation factor 4 gamma 1)
- FRAS1 (Fraser extracellular matrix complex subunit 1)
- ICA1 (islet cell autoantigen 1)
- KCNA5 (potassium voltage-gated channel subfamily A member 5)
- KLHL35 (kelch like family member 35)
- KMT2A (lysine methyltransferase 2A)
- LEMD2 (LEM domain nuclear envelope protein 2)
- NFIX (nuclear factor I X)
- NLGN3 (neuroligin 3)
- PTK7 (protein tyrosine kinase 7 (inactive))
- RARA (retinoic acid receptor alpha)
- RTL9 (retrotransposon Gag like 9)
- SLC25A35 (solute carrier family 25 member 35)
- SMARCA5 (SNF2 related chromatin remodeling ATPase 5)
- TBR1 (T-box brain transcription factor 1)
- TMEM63B (transmembrane protein 63B)
- TPPP3 (tubulin polymerization promoting protein family member 3)
- ZBTB16 (zinc finger and BTB domain containing 16)

Gene set: HEN1
